# AGAAUGC

Organism: Arabidopsis thaliana
Source: miEAA, miRBase Seed family mature

microRNAs (1):
ath-miR406
